# autosomal dominant nonsyndromic deafness 70

Organism: Xenopus tropicalis
Source: Alliance of Genome Resources disease annotations
Evidence codes: IEA electronic annotation

An autosomal dominant nonsyndromic deafness that has material basis in mutation in the MCM2 gene on chromosome 3q21.

Associated genes (1):
- mcm2 (minichromosome maintenance complex component 2): implicated via orthology, IEA based on MCM2 (Hsa)

Identifier: DOID:0110592
Synonyms: autosomal dominant deafness 70; AUTOSOMAL DOMINANT NONSYNDROMIC HEARING LOSS 70; DEAFNESS, AUTOSOMAL DOMINANT 70; DFNA70; MCM2-related condition
Parent terms: is a autosomal dominant nonsyndromic deafness
